GO term: positive regulation of detection of glucose
Species: Homo sapiens
Database: Gene Ontology annotations
Description: Any process that activates or increases the frequency, rate or extent of detection of glucose.
Identifier: GO:2000972
Synonyms: positive regulation of glucose detection
Parent terms: is a positive regulation of response to stimulus; is a regulation of detection of glucose
Regulates: positively regulates detection of glucose
Aspect: biological process
Evidence codes: ISS sequence or structural similarity

Genes annotated directly (2):
- EXTL3 (exostosin like glycosyltransferase 3): involved in, ISS PMID:36240758
- REG3A (regenerating family member 3 alpha): involved in, ISS PMID:36240758
